GO term: cytoskeletal protein binding
Species: Aspergillus nidulans FGSC A4
Database: Gene Ontology annotations
Description: Binding to a protein component of a cytoskeleton (actin, microtubule, or intermediate filament cytoskeleton).
Identifier: GO:0008092
Parent terms: is a protein binding
Child terms with annotated genes: actin binding (42); cytoskeletal regulatory protein binding (1); tubulin binding (54); myosin binding (4)
Aspect: molecular function
Evidence codes: IEA electronic annotation

Genes annotated directly (1):
- ANIA_01462 (cytoskeletal protein-binding protein SLA1): enables, IEA

Further genes annotated to more specific terms (99):
- ANIA_05531 (putative tubulin-specific chaperone)
- ANIA_00979 (uncharacterized protein)
- ANIA_10942 (WD40 repeat domain-containing protein)
- pan1 (actin cytoskeleton-regulatory complex protein PAN1)
- vp16 (tethering complex subunit VPS16)
- ANIA_08874 (dynamin-related GTPase DNM1)
- ANIA_01093 (dynamin-related GTPase MGM1)
- ANIA_10832 (Elongator subunit ELP2)
- ANIA_01306 (gelsolin family protein)
- ANIA_03721 (kinesin family protein)
- ANIA_08698 (actin-related protein 2/3 complex subunit 4 family protein)
- nudA (dynein heavy chain)
- ANIA_05686 (tropomyosin tpmA)
- ANIA_01322 (putative dynamin family GTPase)
- ANIA_06914 (EF-hand superfamily Ca2+-modulated protein)
- ANIA_02317 (cofilin)
- ANIA_00140 (actin-related protein 3)
- ANIA_02222 (GTPase-activating protein GCS1)
- ANIA_08065 (actin-related protein 2/3 complex subunit 3)
- pfy1 (profilin)
- ANIA_05648 (uncharacterized protein)
- ndc80
- ANIA_10226 (class II aldolase/adducin family protein)
- ANIA_00184 (GMF family protein)
- ANIA_04561 (protein phnB)
- nudF (dynein regulator nudF)
- ANIA_04168 (SYLF and SH3 domain-containing protein)
- ANIA_05007 (class II aldolase/adducin domain protein)
- ANIA_01005 (protein gcpF)
- ANIA_07707 (alpha-actinin, sarcomeric (f-actin cross linking protein))
- ANIA_00673 (actin-related protein 2)
- ANIA_07289 (twinfilin)
- ANIA_01912 (putative dynamin GTPase)
- ANIA_00108 (tubulin-specific chaperone D)
- spc24
- nudI (protein nudI)
- ANIA_00306 (actin-related protein 2/3 complex subunit 2)
- ANIA_08120 (protein gcpE)
- ANIA_04605 (uncharacterized protein)
- ANIA_05778 (WD40 repeat domain-containing protein)
- ANIA_00836 (D-arabinono-1,4-lactone oxidase)
- ANIA_01935 (calponin homology domain protein)
- ANIA_10076 (vezatin family protein)
- ANIA_03970 (kinesin family protein)
- ANIA_05343 (protein kinA)
- ANIA_01120 (putative proline-rich, actin-associated protein Vrp1)
- ANIA_01324 (formin-mediated actin nucleation enhancer)
- ANIA_02686 (DASH complex subunit DAD1)
- ANIA_05873 (protein gcpB)
- ANIA_08023 (dynamin-like GTPase VPS1)
- ANIA_02176 (protein gcpD)
- ANIA_04706 (type II myosin)
- ANIA_06341 (coronin)
- ANIA_10288 (uncharacterized protein)
- ANIA_03124 (kinesin family protein)
- ANIA_11139 (uncharacterized protein)
- uncB (kinesin-3 family protein uncB)
- nuf2 (kinetochore-associated Ndc80 complex subunit NUF2)
- ANIA_04867 (protein gcpC)
- ANIA_02756 (protein slaB)
- cap2 (F-actin-capping protein subunit beta)
- uncA (kinesin-3 motor protein uncA)
- apsA (protein apsA)
- ANIA_07283 (cysteine-rich PDZ-binding protein)
- ANIA_05126 (protein HookA)
- kipA (protein kipA)
- klpA
- ANIA_08496 (class II aldolase/adducin family protein)
- alpA (protein alpA)
- ANIA_11104 (WASP family protein)
- ANIA_06176 (putative tubulin-specific chaperone Rbl2)
- cap1
- ANIA_00267 (putative calmodulin)
- eb1 (microtubule-binding protein BIM1)
- bimC
- ANIA_05327 (dynamin family protein)
- ANIA_05829 (putative nuclear migration protein)
- ANIA_02128 (putative microtubule associated protein (Ase1))
- capA (adenylate cyclase-binding protein)
- ANIA_01309 (uncharacterized protein)
- ANIA_06187 (uncharacterized protein)
- cdc31 (centrin)
- ANIA_05116 (tubulin-folding cofactor B)
- ANIA_10225 (uncharacterized protein)
- kipB (kinesin family protein kipB)
- sepA
- ANIA_06617 (GAS2 domain protein)
- ANIA_10691 (putative dynamin GTPase)
- csmB (protein csmB)
- ANIA_04890 (putative SNARE-dependent exocytosis protein (Sro7))
- ANIA_06875 (kinesin family protein)
- ANIA_09463 (putative Ras GTPase activating protein)
- nudE
- stu1
- ANIA_00143 (DASH complex subunit DAD3 family protein)
- myoA
- ANIA_04033 (putative prefoldin subunit 2)
- ANIA_00837 (putative gelsolin repeat protein)
- sac6 (fimbrin)
